# 1-acylglycerophosphoethanolamine O-acyltransferase activity

Organism: Sus scrofa
Source: Gene Ontology annotations
Aspect: molecular function
Evidence codes: IEA electronic annotation

Catalysis of the reaction: a 1-acyl-sn-glycero-3-phosphoethanolamine + an acyl-CoA = a 1,2-diacyl-sn-glycero-3-phosphoethanolamine + CoA.

Genes annotated directly (3):
- LPCAT3 (lysophosphatidylcholine acyltransferase 3): enables, IEA
- MBOAT2 (membrane bound O-acyltransferase domain containing 2): enables, IEA
- LPCAT4 (lysophosphatidylcholine acyltransferase 4): enables, IEA

Identifier: GO:0106262
Parent terms: is a acyltransferase activity, transferring groups other than amino-acyl groups
